Organism: Rattus norvegicus
Source: Gene Ontology annotations
Aspect: biological process
Evidence codes: IDA direct assay; IEA electronic annotation; IEP expression pattern; ISO sequence orthology; ISS sequence or structural similarity

Genes annotated directly (18):
- Aacs (acetoacetyl-CoA synthetase): involved in, IEP PMID:3663886
- Abca1 (ATP binding cassette subfamily A member 1): involved in, IEP PMID:15907796; IEP PMID:17526932
- Apoe (apolipoprotein E): involved in, IEP PMID:21169230
- Cyp7a1 (cytochrome P450 family 7 subfamily A member 1): involved in, IDA PMID:1694852
- Dag1 (dystroglycan 1): involved in, IEP PMID:22613990
- Dll4 (delta like canonical Notch ligand 4): involved in, IEP PMID:28472949
- Gpld1 (glycosylphosphatidylinositol specific phospholipase D1): involved in, ISS; ISO
- Gpr155 (G protein-coupled receptor 155): involved in, IEA; ISO
- Hmgcs1 (3-hydroxy-3-methylglutaryl-CoA synthase 1): involved in, IEP PMID:18303831
- Inhba (inhibin subunit beta A): involved in, IDA PMID:19464342; IEA
- Inhbb (inhibin subunit beta B): involved in, IDA PMID:19464342; IEA
- Inhbc (inhibin subunit beta C): involved in, IEA
- Inhbe (inhibin subunit beta E): involved in, IEA
- Lrp6 (LDL receptor related protein 6): involved in, IEA; ISO
- Lrp8 (LDL receptor related protein 8): involved in, IEP PMID:19414061
- Mlc1 (modulator of VRAC current 1): involved in, IDA PMID:19931615
- Nfe2l1 (NFE2 like bZIP transcription factor 1): acts upstream of or within, ISO
- Scp2 (sterol carrier protein 2): involved in, IEP PMID:7989577; IEP PMID:8847489

Genes annotated directly: involved in, ISO (7):
- Ces1d (carboxylesterase 1D)
- Mir182 (microRNA 182)
- Mir185 (microRNA 185)
- Mir96 (microRNA 96)
- Osbpl7 (oxysterol binding protein-like 7)
- Ptch1 (patched 1)
- Smo (smoothened, frizzled class receptor)

GO term: cellular response to cholesterol
Any process that results in a change in state or activity of a cell (in terms of movement, secretion, enzyme production, gene expression, etc.) as a result of a cholesterol stimulus.
Identifier: GO:0071397
Parent terms: is a cellular response to sterol; is a response to cholesterol; is a cellular response to alcohol
